single stranded viral RNA replication via double stranded DNA intermediate
Homo sapiens, miEAA, miRPathDB GO Biological process mature

microRNAs (1):
hsa-miR-203a-3p
